# absent tail bud

Organism: Xenopus laevis
Source: Xenbase phenotype annotations

Absence of tail bud.

Genes whose perturbation gives this phenotype (7):
- szl.S (sizzled S homeolog): morpholino injection PMID:38968117
- szl.L (sizzled L homeolog): morpholino injection PMID:38968117
- pqbp1.S (polyglutamine binding protein 1 S homeolog): morpholino injection PMID:25209246
- dkk1.S (dickkopf WNT signaling pathway inhibitor 1 S homeolog): mRNA injection PMID:38968117
- hwa.L (huluwa L homeolog): mRNA injection PMID:38968117
- dkk1.L (dickkopf WNT signaling pathway inhibitor 1 L homeolog): mRNA injection PMID:38968117
- pqbp1.L (polyglutamine binding protein 1 L homeolog): morpholino injection PMID:25209246

Identifier: XPO:0103316
Synonyms: missing tail bud
